medial group of nuclei, right
Homo sapiens, Harmonizome dataset Allen Brain Atlas Adult Human Brain Tissue Gene Expression Profiles

Set type: tissue
Association: gene-tissue associations by differential expression of gene across tissues
Measurement: gene expression by microarray

High expression (1048):
CD247, SLC8A3, GRIN2D, SLC19A4P, VENTX, RBPMS2, CASQ2, EFNA2, OPRL1, ADGRA1, LRRTM2, UBL4B, COL10A1, MYO1B, ADAMTSL1, PLA2G15, PITPNC1, ADGRD1, HCN4, ILDR2, SHISA9, B3GLCT, FLJ32790, CREG1, PCDHB14,
CPLX3, LRRC17, VASH2, OR3A2, KIAA0319, RBBP9, LINC00334, HCFC1, CACNA1G, WNT3, EEF2KMT, KITLG, APOBEC3B, EGFEM1P, CHRNA4, GP1BA, ADGRG6, PTHLH, OPN1MW, FZD9, PCDHB13, RGS8, ABCG8, WNT2, CELF2,
CNTN4, DMBX1, TOX3, AIRIM, SPOCK2, NLGN4X, TGFBR1, SPATA22, VANGL1, PRKG2, NDFIP1, VOPP1, MAS1L, TINCR, SLC6A1, FLJ38379, HTR1B, CPNE7, STING1, DARS2, GPA33, HABP2, VASN, TCF7L2, SLC22A11,
GALM, MCF2, IGSF3, UGT2B28, VAMP2, TP53I3, ST8SIA4, FAM20A, NKD1, NEXN, SMCO2, DTX2, TBC1D27P, LRRTM1, CREB3L3, THSD4, IGKV1D-8, GABBR1, LOC100289350, CACNA1C, PAMR1, ABTB3, GPR4, SEMA4G, PRELID2,
TAPBPL, CTSC, CLMN, CACNG1, ADRA1D, XYLT2, PNPLA5, GDF10, LOC100130256, RUNX1-IT1, PTPN3, ATP2A2, RAB4A, ABHD12B, NFIL3, IRAG1, CYP27C1, B3GNT7, RGS3, MIMS2, CIT, CCDC68, BCHE, CYLD, NTNG1,
DEFA5, TBK1, NOD2, SVOPL, RTTN, ZMAT4, TMEM131, LCNL1, RORA, RGS16, P2RY4, CAGE1, CBX4, SPHAR, PPY, PLCG2, LRRC41, GALNT14, ACSL3, NPL, LYPD6, CARD11, RASSF3, C8orf33, ATAD3C,
PPM1L, SYCE1L, GRIP2, SULF1, FRAS1, MMGT1, PHACTR2, PALM2AKAP2, RDH12, BEST2, LOC100129781, ITGA5, SHOX2, MAPRE2, AMOTL1, B4GALT2, PITPNM1, LHFPL3, DNAH5, TLK1, FOXP2, ANKRD34C, TSPAN32, LEF1, FAM182B,
ATP2C1, SOX14, LYPD6B, PCOLCE2, COX6A2, CCBE1, SLC35D1, OVOS1P, ADARB2, HOMER2, OSBPL5, SPON1, SPOUT1, CTRB2, SLC1A1, TENM4, KLHL41, NF1, MAP2K7, HTR7, DDAH1, ZNHIT2, STPG1, MANSC1, ABHD11,
LSAMP, OR5C1, IFNA1, OR10G8, COL4A3, CXCR1, STS, PTPRJ, CHRNA3, PLPP7, MMP15, SP5, TRABD2A, ASCL2, FGF13, ARID5B, PHETA2, ASAP1, GOLGA2P7, MATN3, RCC2, NDUFAF4, RAB3C, PRKCH, PLA2G4F,
MANEA, PRSS42P, TMEM50B, TMEM52, MARCHF3, DYNC1LI1, TAF11, PTMS, ATAD2, MED19, DEFB132, FIGN, PDCD1, ITGA9, ALOX15, CTNNB1, HES4, SHISAL1, CDSN, TAFA4, LHX9, CTSH, AAK1, DMRTA1, EML4,
FAM20C, VPS9D1, HRH3, FZD10, WNT5B, ISX, OR7A10, ROBO1, WLS, LOC90246, ASIC4, OPRM1, ZDHHC22, MCCD1, PLEKHJ1, ZNF404, LTA, VWC2, MXD3, FAM110A, CNKSR3, MRPL3, HEBP2, RASGRF1, UCA1,
IFITM5, GATA1, DPYS, SLITRK6, TNFSF13, B4GALT6, IL1RAP, GNRHR, KIRREL3, PDE4D, COX8C, TMEM41A, GPR161, PLAGL1, CFL1, SHISAL2A, GSR, TSPAN2, LCE4A, SHPK, TMED5, ZNF746, SERPINE1, MROH6, BDH2,
KIT, PPP1R11, SLC27A4, NAALADL2, MAP1S, TAS2R41, SSTR3, ZNF771, PTGES2-DT, HSDL2-AS1, OR52W1, NXPH1, LRRN1, VMAC, BSPRY, XIRP2, GPR37L1, DEAF1, GRAMD2A, RIPK4, CNGA1, SHISA6, TPD52, RPE, GFRAL,
FKBP4, POLR1HASP, OR2AG2, PFKL, LCE6A, HAS1, INSYN1, PAQR7, BBS7, SLC2A13, VGF, LKAAEAR1, LOC100132249, SYT9, CALML3, DNAH17, SRPK2, LINC01588, POLR1G, POLE2, KRTAP11-1, TTLL2, LAMA1, OR2M2, KCTD17,
SSR3, ADAM12, CLDN19, LOC340085, PCP4, NTF4, ATP6V0A4, B3GNT6, KRTAP19-8, FCER2, INPP5A, ASB4, HMGA2, DDX10, GULP1, ADAMTS7, SDC1, CLIC5, SLC6A17, OPA3, DPP3, GALNTL6, BMP3, SAMD5, PRODH2,
SNX7, MGC12916, SCAF1, RASGRP4, CTSG, GLYAT, PCDHB10, CACNG4, ZNF157, SEPTIN6, KIAA0825, QRFP, KYAT3, UBE2H, PLAC8, LOC440434, MAGEB1, DR1, FAM86B1, PTCRA, MYEOV, DOK7, PLA2G4E, AGER, DGKH,
CTXN3, CTNND1, DLGAP3, FGF3, MMP28, CRH, BMP10, FER1L5, MGC34800, NDRG2, FAT3, KRT32, RASL10B, TMEM108, CPNE4, CA12, LOC388849, OR10A2, CCL24, ANKRD2, KRTAP23-1, BMP5, COL4A4, SPATA2L, PCDHGA1,
CYFIP2, NR2F2, RAP1GDS1, RGS7BP, GLI3, ANPEP, DLX4, SH3KBP1, NANS, PAX9, COL6A5, MAPK8, NTN3, PP14571, AMZ1, MID2, MEF2A, TMEM277P, CYP2J2, SLC6A18, SOX21, TBX5, EAF1, ATP13A5, GNAO1,
DEFB115, FZD8, CST7, HOXD11, EPHX2, CCT8L2, SYNDIG1L, RIPOR3, SESN3, HMX2, ARSF, PAQR9, UTF1, CALML5, SEMA4B, LOC727799, TMOD3, UFSP1, KRTAP6-1, OR6Q1, ELMO1, NOTCH2NLA, CDH6, PLXDC2, CHRM2,
CLASP2, SCT, QTGAL, CYP7A1, C1orf53, TRIM29, SPOCK1, INHBE, RTN4RL1, GSG1L, FGFR4, REEP5, NTS, SLC25A16, SESTD1, SYNPR, KRTAP13-1, IMPA1, EOLA1-DT, MUC3A, PSORS1C2, LINC00687, TMEM215, MED12L, CASP9,
PERM1, KPLCE, PYY2, LINC00479, SAA2, ARSA, ZNF423, TSPAN12, GUCA2A, NCCRP1, EPHA1, CPA5, CLEC12A, PANK1, TSPAN11, TOX2, VSIR, UNC93B1, LPO, LRRC49, SLC25A22, SERPINA6, RASSF4, MAGEA6, ANGPTL6,
DAPL1, C3orf70, HSPH1, KCNG4, STUM, OR5H1, ST8SIA6, MAGEA10, NTAQ1, PRXL2A, AUTS2, HAAO, PDP1, SLC6A11, SHD, LOC100128364, ROPN1B, TRIM69, PF4V1, B3GAT1-DT, SLC35C1, OR10H5, JADE3, EPHX1, CRYZ,
PPP2R5D, ARTN, PRMT6, KCNJ14, FAM3D, UXS1, PPY2P, ASTL, LOC149351, PFKFB2, ETFDH, CDADC1, ALDH4A1, STARD4, ERGIC1, ITPR2, RASSF5, RASL11A, SOCS6, CILK1, SYCE3, OR4K2, EHBP1, FBXL19, OR52N4,
ELAPOR2, REXO1, NPHS2, SH2D2A, GDF7, ANKEF1, DENND2D, FEM1C, RSPO3, KCNA5, PPP1R3G, ZBTB26, KRTAP10-6, SLC38A8, C1orf210, OR51S1, ERCC2, CHST10, RTP2, RHOT1, CRNN, EYA4, SLC25A47, EVX1, FEN1,
KDELR1, MAGEA12, C6orf15, PTBP1, ADRB3, OR5L2, TESK1, OR7E5P, CFAP61, PABPC5, CRB3, RAC3, SLC17A6, GUCY1A1, ANXA2P3, HMGB3P1, PDZD11, TMX1, MPIG6B, PROX1, AGGF1, DLK2, SFMBT2, LOC339352, RBP1,
MSLN, CASP7, PNPLA1, PGAP4, FJX1, PSG7, NDST1, CHPT1, TMEM72, ALPP, LOC339059, DBP, ADARB2-AS1, PLCXD2, MECOM, ANHX, OTUD1, SLC23A3, LOC150519, GCM1, OR2M3, MUC1, NEK11, ZEB1, CDK5R2,
TFF1, ASTN2, OR6N1, LOC389199, RSPH6A, GPR39, LYPD5, ZNF396, TSPAN14, CCDC71L, CLDN12, IGFN1, KRTAP19-5, RNF44, CNTNAP5, CRYBB3, SLC23A2, OR7G1, SPEF1, PARP8, KISS1, STXBP6, CHRNA2, SAMD15, GREM2,
RAB8B, TNFAIP2, MCCC2, C22orf15, GAS8-AS1, PLEKHA7, FAM47C, PRR22, KLHL13, CHAC1, PRR21, ADCY8, YPEL4, CXCR2P1, FRMPD1, ZDHHC14, RASD2, CCDC141, MTSS2, ACTA1, DMWD, PI15, PCDHA3, EPHA8, OR5AP2,
IGSF9, LRRC4B, BRMS1L, IAPP, ABCA4, ALOX15B, HNF1A-AS1, KMT2D, ZNF860, CCDC85B, COPS9, PEAR1, EGFLAM, LOC100128843, CLDN7, LRRC7, DCAF8L1, OR4D6, KLHL33, KIRREL1, PLAUR, DDX10P2, BPIFB3, C1QTNF2, TEX44,
DNAJB4, TRIOBP, ASB9, NCKAP5L, SLC14A2, GKN1, ZNF362, LRP4, NPY6RP, TCF23, RASGRP2, TRPM5, ACE, NOG, SUSD2, NOL6, SIM2, GAREM2, MAJIN, CIMIP6, INHBC, NRXN1, TMEM175, PDE6G, EXTL2,
TAS2R39, INTS1, TRAPPC14, PNPLA3, CYTH2, SLC16A14, LOC728470, PRR34, CCDC112, NCSTN, FOXR1, ORMDL3, TAS2R1, AKR1C4, NSG2, C16orf78, H6PD, CHPF, CXCL3, HMGB3, ACBD4, NCR1, OR2T4, LOC401480, LOC284912,
GHRHR, GJB6, DIPK1C, PDE3A, KRTAP12-4, OR10W1, GHRH, SLC18B1, TTYH3, PTPRS, ZSWIM4, PI3, CGB2, OR6T1, PADI4, AKR1C1, CLYBL, HS3ST3A1, ENGASE, BLTP1, ZNF324B, HELZ2, OR3A1, TMEM65, CSRP2,
NOS3, PDK3, SPDYC, AQP10, RGMA, OR52R1, ANKRD33B, ZNF341, C19orf44, ZNF775, GOLM2, KBTBD13, HMGB3P22, FAM186B, ADCYAP1, PRR29, ZNF883, EEA1, TNKS, TEDAR, EPS15L1, UBE2V2, HDAC5, LOC440292, BMP7,
SPSB4, USP43, ITGA6, PTPN4, PARP10, PDGFRL, FSTL4, CDC42, NKX2-3, CMTR1, LTBP2, TSHB, TNP2, ATXN1L, SLC22A20P, FGF8, CMTM2, PPM1E, ATP6V0A1, SPHK2, OTUB2, VAV3, GPR3, ISG15, LRRC66,
PYY, HMGCS2, TMBIM6, GPC1, ZDHHC5, KRTAP12-1, DECR1, C1orf52, CITED2, ARL6, DEFB1, LINC00608, GFI1B, DENND4B, SLFN12, ZFHX3, TUT1, CAPN13, NALF1, ZNF467, TEX56P, C4BPA, ABCC6, TCF7, EXOC3L1,
PROX2, SLAMF9, PHF12, TULP2, GPHA2, METTL8, ACTR3C, CTIF, WNT4, HDAC9, BRD3OS, KISS1R, CIMAP2, SLC19A1, TBKBP1, ALKBH6, TMUB1, AKR1C3, LRPPRC, LILRA6, SEZ6L, APOA1, GPAT2, SLC46A1, GPR156,
NEU3, AMIGO3, KRTAP2-4, DBNDD1, CXCL6, SUMO3, LCK, FLJ36848, CCL25, ASCL5, GRIK1, ZFPM1, HDC, POLRMT, PLA2G5, SCGB1A1, MLLT1, LRTM2, NKX2-8, HAR1A, ZNF155, NPR1, FFAR3, PAGE1, TRGV5,
KIRREL3-AS3, NLRP6, PYGL, WAS, CYP4A11, BCORP1, PRKACA, SBK2, LDHAL6A, OR11H4, TRIQK, FBRSL1, TMEM191B, TAAR2, C2CD2, CR1, ADRA2B, PRSS58, KCNK2, TES, DCST2, SMTNL2, DND1, HAND1, DHH,
SLC7A8, ANKRD45, KCNJ15, OTX1, SLC24A3, BAAT, LOC401913, SOX13, PEAK1, ZNF358, GZMM, HCN2, USP17L25, NDOR1, SIX5, BPIFB2, CIMAP3, METRNL, EPN3, GIPR, C9orf163, ALDH3B2, DPEP3, SPINK7, MYOG,
R3HDML, TCN1, ABCA9, METTL2A, TIMP3, RPL34-DT, GGH, OR13C2, NPPC, HOXC12, PTPRM, PHKB, CNGB1, PRDM13, GABBR2, LMAN1L, SLC18A1, MAMDC2, POFUT1, AMN, SSU72P1, ADCYAP1R1, ACP3, XCR1, RAB38,
ZBTB7C-AS2, OC90, GSX1, HMGCLL1, COPS5, ZNF703, KIFC3, SP6, HIP1R, LINC01191, CEACAM21, LINC02076, NFATC4, HDGF, OR2W5, IGF2-AS, SCIMP, DPT, OR2A1, TMEM278, XPR1, MTOR, AQP2, GPR152, MAMSTR,
BEST4, ALOXE3, TNXB, ITSN2, ARSD, PAPPA, LYPD3, S1PR4, CACTIN, DYTN, RDH10, SLC34A3, NLGN3, GEMIN7, CRYGD, IYD, KCNK13, NKX1-2, SNAPC3, GCLC, MEGF9, PTGER2, ATP6V0B

Low expression (546):
ANAPC10 MTIF3 PUDP VSIG8 MTR ICE2 ZNHIT6 YJU2B PARPBP LOC728613 FANCM STRADB RBBP8 ASB7 WRN SLC25A44 SETD4 FBXO25 GTPBP8 TMCO1 EIF4B LIPT1 LOC644662 RPL3 PLEKHO1
SIPA1L1 USP47 KNSTRN TLE4 SUGT1P3 TBC1D9B IGF2R SPG21 C1orf50 RAD18 TSG101 SPARCL1 LINC01341 AP1S2 MPDZ ZNF426 ERICH1 TSLIG3C LOC400684 MYO7A FRG1 SARNP IL27RA MEIG1 PSMD9
EIF3D ACCS HMCES MED30 RABL2A INO80C CCDC59 CNIH1 CHCHD3 SS18L2 DGUOK SLC7A14 SND1-IT1 TSTD2 CLEC4G ZNF322 USP37 TSPAN19 POM121L8P HS3ST4 CCND3 ZNF136 LOC100287869 PRR20A SRRM1
ZNF384 TNPO1 MIS18A KANSL3 CZIB MTCL1 CTBP2 RPS2 CD8A SPEN BDKRB2 PJVK EXOSC9 PIP5K1B LXN CIAO2B CCNH SPTY2D1 ZSCAN12 CEP78 NOVA1 IER3IP1 OBI1 ZNF251 LOC100132705
GTF2B NAA35 GCC1 ZSWIM7 GPNMB GRB2 MXD1 ANKRD28 CA5B EXOG KNTC1 MICU2 SECISBP2 MORC4 RAB3IP ZNF235 IQCB1 FLJ12825 GID8 LRRC2 HERC4 PRINS CHCHD7 ZNF236 USP30
ANKRD49 FLJ45079 TRAF3 KIAA1328 KLRG1 KCTD20 RPSA CNBP ZNF547 CCDC149 HDDC2 ZFC3H1 CNPY3 SNORD81 ATOSA NUP98 TWF2 RPL17 KCNMB3 UPF3B TMEM43 WDHD1 MBLAC2 RILPL2 RPL14
MAD1L1 LOC283788 CCDC6 EIF3L PPM1F CCDC144NL UNC13B NANOG CCDC28A SIAH3 SSU72 FOSL2 NAB1 CNIH4 RYR2 DSN1 SVBP TMEM200C NPM1P39 RPL28 FLJ44635 THOC3 KDM8 IFRD1 RBIS
RNF149 NVL ABCC8 TEX10 SNX27 HILPDA TOE1 VAPA FAM228B ANXA7 TAF1B EXOSC2 OR2L8 BAIAP2-DT SNX31 RPSAP15 PRPF40B ZNF731P RNF19A NKX2-1 RPS6KB1 KRT18 TDRKH MCF2L-AS1 YTHDF2
ZBED8 PABIR2 KIF16B SND1 FOXP4 YTHDC1 ZBED11 DDB2 SIRAL1 FOSL1 RBM39 NUP88 LOC730153 RAD51D LRP12 NIFK VCL SDAD1 REL EEF1AKMT2 TRIP4 POLE3 CUL4B GAA TENT4A
RPSAP52 AFTPH MPP3 DYRK2 IGBP1 WDR59 CT47B1 VRK1 CDK13 LOC100147773 TOMM20P4 PRKAB2 SAMD1 SHLD1 LINC-PINT CCDC183 KCNN2 DIPK2A KRTAP21-2 FBXO48 CCR3 IL11 FASTKD3 LTA4H TMSB4X
ATG14 CCT6A2P OPTN COQ7 UIMC1 STK38 NOS1 STAC2 FANCD2 MDN1 PMM2 ZWILCH TENT2 SPIDR LOC440311 RPL7A RFT1 RNF111 LYSMD3 ODC1 RPL39L PARP11 PI4KB TCF4 MITD1
TPRX1 STAMBPL1 AQP7 PRDM1 MRPL43 IL16 DUSP23 FN3KRP CSE1L SEH1L TMOD4 ABCC5 RRN3P1 TTI1 PCBP1 CREBZF RPLP0 TRAPPC2B RABGAP1 DTX4 MMP16 MED27 PAGR1 SRGAP2C BLOC1S5
AMZ2 FBXO46 ADAM17 MAD2L2 PIAS1 ZNF354A GOLGA3 RILPL1 NR4A2 PGPEP1 LMAN2 CDAN1 FCHO2 CTBP2P4 PAN3 NUBP1 MEIS3 TRADD VMA12 KBTBD11 LAMP5 FAM228A HCG4 DPF3 SLC26A6
SNAPC5 KRT10 PGBD1 PRPF18 DHPS DMAC1 RBM17 COX19 FANCI PPIL6 PRKAR2A RPL10 RPLP0P2 NPTX1 MLH1 NARS2 RPSAP9 LOC649330 GABPB1-AS1 C15orf61 TBC1D23 HGSNAT ING1 PTPRE ZNF391
PIGL ZNF669 THAP12 ZNF273 POU2F2 SEC23IP ITGB3BP RPL19 OR2L3 GREB1 TRANK1 MRPS11 RPAIN RPIA COMMD3 TOPBP1 EIF4BP3 TCAM1P HAPLN1 CA1 CABP1 DNAJC30 LOC148430 KDM1A CDK11A
LOC100049716 SMIM8 SPOPL EBAG9 MTHFR TGFB3 STX2 AP3M1 FGFBP3 ADAMTSL3 ANKRD16 AP4B1 RPL7 SFI1 LDAF1 ANGPTL1 TULP4 ETNK1 EIF2B1 GAREM1 LGI2 PRPF31 CLK4 A1BG VPS37A
VNN2 GALNT3 IAH1 TBC1D5 ORC5 NKTR GTF2H5 CSRNP1 SKIC8 GPR84 STK4 SMAP2 SCPEP1 ATAD5 SYNCRIP CALML4 SNRPD2P1 BOLA3 RPL13AP20 CCZ1B ZGRF1 UPF1 LOC100128239 TRMT112P6 ALKBH2
FAM78B PRKCI DUSP12 PSMB7 KDM4C LOC646903 TPT1P9 POLDIP3 NUPR2 MPP7 SMC6 ZNF611 GOLGA6L1 MSH2 ANKLE2 MRPL39 EI24 RPS6KA6 MRPL18 ZNF267 LSM1 CNOT6L TUBGCP3 GOLGA7B THSD7B
UFD1 SALL4 EPHA7 TNFRSF14 ZMYM5 ZNF124 IMMP2L EIF4A1P6 KCNK1 ZNF697 GAS5 RIC8A NOL11 RPL23AP82 ARFGAP3 PAPOLG THYN1 NUDT9P1 TET3 RAF1 CNPY2 PTPN18 DDX47 PNMA3 CKS1BP6
GGCX DPH5 SUMO4 CHAF1A VDR CEP20 RPL18 XPC SGF29 ELF2 CHTOP USP32P2 UXT CD59 IFI6 CCZ1 DNAJC8 GNRHR2 LYN DKC1 GNAI1 SGSM1 ACTR8 MBD4 ZC3H12D
ZBTB11 SNHG12 PLEKHG6 CCER2 TAF1A KBTBD8 PPP4R1 SETD1B RBX1 ZBTB46 KLHL8 CCT2 GATAD1 TTC21B SLC25A38 WDR74 TLE2 LNP1 C1orf174 LOC645752 CCDC138 SERP2 GRAP ZIK1 EIF4A1
GLA TYW1 TRERF1 EDF1 DACH1 KANSL2 TOP3B CDC5L KRT8P45 ZNF776 ARMC7 RPL3P2 H2AC19 EXOSC8 NUP62CL LOC100287525 BOD1L1 HELQ SIRT1 SNRNP200 CYP26B1
